mitotic sister chromatid biorientation
Mus musculus, Gene Ontology annotations

The mitotic cell cycle process in which sister chromatids establish stable, end-on attachments to the plus ends of microtubules emanating from opposite spindle poles, oriented such that separation can proceed. This is the final step in metaphase plate congression.

Identifier: GO:1990758
Parent terms: is a sister chromatid biorientation; is a attachment of mitotic spindle microtubules to kinetochore
Aspect: biological process
Evidence codes: IEA electronic annotation; ISO sequence orthology; ISS sequence or structural similarity

Genes annotated directly (1):
- Aurkb (aurora kinase B): involved in, ISS; IEA; ISO
